# translational attenuation (GO:0009386)

Organism: Homo sapiens
Source: miEAA, GO Annotations indirect mature

microRNAs (20):
- hsa-miR-1180-3p
- hsa-miR-149-5p
- hsa-miR-16-5p
- hsa-miR-17-5p
- hsa-miR-186-5p
- hsa-miR-193b-3p
- hsa-miR-196a-5p
- hsa-miR-197-3p
- hsa-miR-222-3p
- hsa-miR-25-3p
- hsa-miR-26a-5p
- hsa-miR-324-5p
- hsa-miR-331-3p
- hsa-miR-335-5p
- hsa-miR-342-3p
- hsa-miR-361-3p
- hsa-miR-424-5p
- hsa-miR-615-3p
- hsa-miR-769-3p
- hsa-miR-92a-3p
